GO2000377 regulation of reactive oxygen species metabolic process
Mus musculus, miEAA, miRWalk GO mature

microRNAs (1):
mmu-miR-15a-5p
